microRNA set: CCAGAUA
Species: Homo sapiens
Database: miEAA, miRBase Seed family mature

microRNAs (1):
- hsa-miR-488-5p
